# Amino acid conjugation of benzoic acid

Organism: Rattus norvegicus
Source: Wikipathways, Enrichment Map gene sets

Genes (2):
- Acss2 (acyl-CoA synthetase short-chain family member 2)
- Glyat (glycine-N-acyltransferase)

Identifier: WP1287
